Organism: Mus musculus
Source: miEAA, miRWalk GO mature

microRNAs (12):
- mmu-miR-324-3p
- mmu-miR-425-5p
- mmu-miR-19b-3p
- mmu-miR-9-5p
- mmu-miR-223-3p
- mmu-miR-301b-3p
- mmu-miR-181a-5p
- mmu-miR-15a-5p
- mmu-miR-136-5p
- mmu-miR-24-3p
- mmu-miR-758-3p
- mmu-miR-297a-5p

microRNA set: GO0005246 calcium channel regulator activity
